Organism: Homo sapiens
Source: Harmonizome dataset HMDB Metabolites of Enzymes
Set type: metabolite
Association: protein-metabolite associations by manual literature curation
Measurement: association by literature curation

Genes (34):
- APOA1 (apolipoprotein A1)
- APOA4 (apolipoprotein A4)
- APOA5 (apolipoprotein A5)
- APOB (apolipoprotein B)
- APOC3 (apolipoprotein C3)
- APOE (apolipoprotein E)
- CD36 (CD36 molecule (CD36 blood group))
- CEL (carboxyl ester lipase)
- CES1 (carboxylesterase 1)
- CETP (cholesteryl ester transfer protein)
- CPT1A (carnitine palmitoyltransferase 1A)
- CPT1B (carnitine palmitoyltransferase 1B)
- CPT2 (carnitine palmitoyltransferase 2)
- DGAT1 (diacylglycerol O-acyltransferase 1)
- DGAT2 (diacylglycerol O-acyltransferase 2)
- LIPA (lipase A, lysosomal acid type)
- LIPC (lipase C, hepatic type)
- LIPE (lipase E, hormone sensitive type)
- LIPF (lipase F, gastric type)
- LIPG (lipase G, endothelial type)
- LPL (lipoprotein lipase)
- MGLL (monoglyceride lipase)
- MOGAT1 (monoacylglycerol O-acyltransferase 1)
- MOGAT2 (monoacylglycerol O-acyltransferase 2)
- MOGAT3 (monoacylglycerol O-acyltransferase 3)
- MTTP (microsomal triglyceride transfer protein)
- P4HB (prolyl 4-hydroxylase subunit beta)
- PLB1 (phospholipase B1)
- PNLIP (pancreatic lipase)
- PNLIPRP1 (pancreatic lipase related protein 1)
- PNLIPRP2 (pancreatic lipase related protein 2 (gene/pseudogene))
- PNPLA3 (patatin like domain 3, 1-acylglycerol-3-phosphate O-acyltransferase)
- PNPLA4 (patatin like domain 4, phospholipase and triacylglycerol lipase)
- SLC27A1 (solute carrier family 27 member 1)

Set: TG(15:0/20:5(5Z,8Z,11Z,14Z,17Z)/20:2n6)
Link: http://www.hmdb.ca/metabolites/HMDB43730
